Organism: Homo sapiens
Source: miEAA, miRWalk GO mature

microRNAs (11):
- hsa-miR-1-3p
- hsa-miR-16-5p
- hsa-miR-18a-3p
- hsa-miR-20a-5p
- hsa-miR-335-5p
- hsa-miR-425-5p
- hsa-miR-484
- hsa-miR-615-3p
- hsa-miR-744-5p
- hsa-miR-9-5p
- hsa-miR-92a-3p

microRNA set: GO0061088 regulation of sequestering of zinc ion
